# positive regulation of stress fiber assembly (GO:0051496)

Organism: Rattus norvegicus
Source: miEAA, GO Annotations indirect mature

microRNAs (16):
- rno-miR-338-3p
- rno-miR-10b-5p
- rno-miR-25-3p
- rno-miR-141-3p
- rno-miR-26b-5p
- rno-miR-92b-3p
- rno-miR-133a-3p
- rno-miR-30c-5p
- rno-miR-293-5p
- rno-miR-124-3p
- rno-miR-134-5p
- rno-miR-138-5p
- rno-miR-133b-3p
- rno-miR-133a-5p
- rno-miR-29c-3p
- rno-miR-21-5p
